Organism: Homo sapiens
Source: Harmonizome dataset GAD Gene-Disease Associations
Set type: disease
Association: gene-disease associations curated from genetic association studies
Measurement: genetic association by data aggregation from genome-wide association and other genetic association studies

Genes (10):
ACE, ADIPOQ, AGT, AGTR1, CX3CR1, GJA4, MMP3, NOS3, PON1, SERPINE1

Set: obesity; vascular diseases
disease cluster belonging to disease group metabolic (Genetic Association Database)
